# L-ornithine transmembrane transporter activity

Organism: Xenopus tropicalis
Source: Gene Ontology annotations
Aspect: molecular function
Evidence codes: IBA biological aspect of ancestor

Enables the transfer of L-ornithine from one side of a membrane to the other. L-ornithine is 2,5-diaminopentanoic acid.

Genes annotated directly: enables, IBA (6):
LOC100495907 MGC108450 slc25a15.2 slc7a1 slc7a2 slc7a2.2

Identifier: GO:0000064
Parent terms: is a L-amino acid transmembrane transporter activity
